Organism: Homo sapiens
Source: Harmonizome dataset TISSUES Curated Tissue Protein Expression Evidence Scores
Set type: tissue
Association: protein-tissue associations by integrating evidence from manual literature curation
Measurement: association by literature curation

Genes (21):
- ABLIM3 (actin binding LIM protein family member 3)
- ACBD4 (acyl-CoA binding domain containing 4)
- ADHFE1 (alcohol dehydrogenase iron containing 1)
- ADI1 (acireductone dioxygenase 1)
- AMDHD1 (amidohydrolase domain containing 1)
- ATF5 (activating transcription factor 5)
- CPN2 (carboxypeptidase N subunit 2)
- DGAT2 (diacylglycerol O-acyltransferase 2)
- ETNK2 (ethanolamine kinase 2)
- GCKR (glucokinase regulator)
- GGT1 (gamma-glutamyltransferase 1)
- HSD17B13 (hydroxysteroid 17-beta dehydrogenase 13)
- LMF1 (lipase maturation factor 1)
- MFSD2A (MFSD2 lysolipid transporter A, lysophospholipid)
- NUGGC (nuclear GTPase, germinal center associated)
- PPP1R18 (protein phosphatase 1 regulatory subunit 18)
- PSMD3 (proteasome 26S subunit, non-ATPase 3)
- RHNO1 (RAD9-HUS1-RAD1 interacting nuclear orphan 1)
- SIRT5 (sirtuin 5)
- WDR77 (WD repeat domain 77)
- ZNF513 (zinc finger protein 513)

Set: hepatoblastoma cell
A malignant intrahepatic tumor occurring in infants and young children and consisting chiefly of embryonic hepatic tissue. (BRENDA Tissue and Enzyme Source Ontology, BTO_0001666)
